# hsa-miR-4661-5p

Organism: Homo sapiens
Source: Enrichr library TargetScan microRNA 2017
Set type: predicted targets of a microRNA
Resource: http://www.targetscan.org/

Genes (1241):
CROT RAB5B STRIP2 GATAD1 UBE2D3 ZNF782 REXO2 IGSF1 RPS6KB1 NPFFR2 RIMKLA ELMO1 VPS13C SPON1 SART3 ERAP1 LIMCH1 TRIM14 KCNK3 MBLAC2 FLT1 ARHGAP35 LINGO1 TMEM268 RFT1
CKAP2 GPR107 MAP2K4 TRIQK WDR33 PTAR1 CSRNP3 HNF1A CENPBD1P RAD21 PRKCB MC2R HSBP1 EPOR ST6GALNAC3 RBBP5 MTHFR SKIDA1 AGAP9 ACVR2B LIN7C GLRA3 ZNF737 SYPL2 ENKUR
GOSR2 ZNF185 GPRC5A HS2ST1 PLEKHA6 MANEAL AK5 NDUFAF7 CERT1 NUDT16 GAN ZNF501 NUS1 GTF2H5 DCTN5 ZNF763 MYEF2 RSBN1 ZC3HAV1 RBFOX2 DHDDS CALCRL ABCD2 TSHZ2 MET
KCNK5 PCDHA9 MAPT MCUR1 NFAT5 ELFN2 DDIT4L ZNF609 MCC MLH3 KDELR3 AHRR MIER3 FOXO3 CAVIN1 CACUL1 IFI44L COL4A1 IMPG2 CDC73 ZNF740 BTRC IDH3A KCNG3 CSNK1G1
CUL3 CWC25 SOCS5 ARPP21 TMEM132B IGF2BP1 NR3C1 SLC39A14 TPRG1 CAMLG EBAG9 TRMT1L ZNF490 KIFBP CD93 RAI2 CWC15 RHBDD1 SMAD2 SRGN SSBP3 DNA2 IL33 PXMP4 FNBP1L
KLHL1 BCCIP FAM217B RECQL5 SP100 EFHC1 ILDR2 HDAC9 F9 NEK7 ZNF248 PPP3R1 SLC10A2 UNC5B LAMB3 NCOA7 ZNF302 NAGS SIAE CRIPT TMEM35A BAIAP2L1 GALNT13 MBD2 FGD6
EVI2A CAPN12 HSPA5 GPR153 CNGB3 EEIG2 NKX3-1 SNRPB2 PLIN5 NFIA TMEM218 TAF8 MRPL30 SGSM3 HSPH1 SLC39A10 FAM163A SLC16A9 GUCY2C ADNP MRE11 NFYB AMOT STX17 IGFBP1
SNX10 C1orf74 LSM10 CCN4 DEPDC1 CTNND1 MYRIP MXD1 SLITRK1 ATP7A TMEM181 VWA8 FSTL1 ATAD3C PRDM4 MEGF10 EXOC5 NFE2L2 DEPDC1B WEE1 ZNF320 ABHD10 BRD8 MTOR RNF39
GRIK3 C1orf52 SPATA6 HOMER1 OBI1 RBFA CDIN1 STC2 ZMYND8 KCTD10 RNF32 SYNPO CXCR2 TGFBR3 NAP1L2 XKRYP7 C3orf52 SYT1 MSANTD4 GLIS3 UBQLN2 MYBL1 NRN1 CPED1 UNKL
UBR1 PRTG VSTM4 PABPC4L PPM1A TBX22 THEM4 TCP10L HYAL3 PSIP1 B3GALNT2 ZNF333 WSCD1 SLC30A8 SRRM1 PDCD1LG2 SLC60A1 APOBEC2 STK4 LAMP2 FAM53C SAR1B GK5 RASSF2 DCBLD2
CLEC7A EEA1 SKA2 SERPINA5 MYO7A LRRC10 INO80 CD300E EIF5AL1 EIF4EBP2 LYRM7 CBL SNAP91 NKTR NOTCH2NLA RFWD3 TOR1AIP2 AGK ATMIN PAPPA GPLD1 EPM2AIP1 CAMSAP2 DIRAS2 COX15
STIMATE PTPRT LSM11 RAP1GAP2 ATP10B ISY1 RCE1 NR2C1 STAM2 PI4K2A CYBRD1 RAB37 UBR2 TRIM13 PPP4R3B GABRG2 ALG9 DHCR24 ENSA RABL2A PRSS23 FZD4 SLC6A1 SNX29 SF3B3
ASCC1 FSAF1 ZNF280B ZNF12 GALR1 LARP1 ANKRD36B MYO9B KANSL3 GRPR PGRMC2 KPNA1 NYAP2 APPL1 SULF1 ATP6V1E2 CREBZF FREM2 SIK2 ZFP3 COLEC12 SHISAL1 ZNF839 BDP1 TGFB2
PRDX3 SYNGR1 EIF1AD ZEB2 TXLNA EMP1 ADGB PURA MEAF6 TCEANC2 WWTR1 CHIC1 NFATC3 F5 LINGO4 RIMKLB HOXD8 GCSH ELMOD2 GOLGA6L10 ERG DMAC1 PABPC1L2A GLCE PTHLH
VASH2 ME3 SYT15 VOPP1 PIGN CHURC1 BTBD3 SMARCD1 HERPUD2 USP6NL POU4F1 CLDN12 AGPAT5 ODAM ASH1L KDM2A STAM AGFG1 EXTL2 SMIM7 KLHL15 IKZF1 MCMDC2 SH3BP2 GPT2
INSM1 CLIC4 OR2C3 RAB2B DLGAP1 RD3 ZNF483 MOB1B TMEM106B MIB1 TMEM97 GABRB3 HTR5A RMP64 HSP90AA1 RAP2B L3MBTL4 USP31 TDRKH RPUSD2 BTC DCAF5 CGGBP1 CFTR KAZN
MSR1 MMS22L BHMT2 CNTN4 ILF3 TMTC3 SH2D4A XXYLT1 GATD1 MBNL1 CXCL17 PRKAA1 PPP1R17 CCSAP MTUS1 MYB RNF40 NEMP2 CHRNB2 TGFBR1 RCHY1 MDGA1 MTFR1 PLCXD1 ACOT13
TXNL4B DACH1 ASTN2 DGLUCY TMEM70 ZNF770 ABCC3 TADA2B RFX5 SHC3 SESTD1 PPP3CA GOPC NIT1 LHX1 GON4L PCNP CREBL2 GALK2 CLTC HOXD1 COL6A1 ARL6IP5 GRIP2 CAT
DDHD1 PDE4A HIF1AN SLC7A14 SMARCB1 WDR77 FAP TTPA INPP5K CYCS BRWD3 ACER3 TTPAL SLC5A3 AUH ZNF449 ADAM33 SOX2 MBTD1 RHOBTB3 CACNG2 GIMAP6 PPP2R5D EPG5 RTP1
PABPC1L2B PWWP2A SBK1 MED31 TNFRSF9 FLVCR1 ESRP2 SYT2 ELAPOR2 CD200 FOXR2 KIAA1191 ATRN C11orf58 CBFB XPNPEP2 SEL1L SH3PXD2A NUSAP1 RBM14 KCNK10 MBNL3 GOLGA6L9 LAMC1 MAP3K2
TP53RK ZNF84 MGA YTHDC1 EDEM1 ZNF2 EPHA7 MAL2 ZNF236 EVI5 F2RL2 CYP20A1 ZNF664 GPHN RIMS4 NXPH3 SPAST ZNF805 TGOLN2 NXPE3 YOD1 DNALI1 CYTH2 KMT5A TMEM237
ANKRD16 KIAA1217 BBS7 ZBTB5 SZRD1 RAB4B HSDL2 KCNJ2 ATPAF2 LIFR FAM222B BSN ZNF614 SOCS4 IFT81 ZNF81 KPNA4 WAC FAM149A LHFPL2 MEIS2 TMBIM4 EDA2R CLN5 NSD1
CTCFL CHSY1 XPNPEP1 CHD6 HMGN5 CDK20 SFRP2 VPS37A HEATR1 SLC24A1 POLH TSC22D2 TRIM62 ZNF697 SLC19A2 PLET1 TARDBP SNAP25 TMEM63B NCAPG CREB1 SRSF7 FOXN4 CADM2 PPP1R14D
DBH PEX2 ARHGAP26 ANO5 MPP2 PDE8B KCNC1 DCC CCDC93 SPCS2 CD58 USH2A DZIP3 PURB ANXA4 MCTS1 RANBP3 TBCEL ABCA5 ZNF33B HNRNPR NAA38 HSDL1 S1PR3 EIF4H
BOD1 BCL2L13 WNT3A SIDT1 ZNF181 MMGT1 FBN1 SLFN5 DMXL2 CTNNBL1 VPS53 NCOA4 CCNB1 SAMD5 PLA2G12A GAREM2 ST3GAL6 GLI3 CCDC172 MEF2C GRSF1 PIRT MLST8 SPOCK3 FEZ1
LUC7L3 G3BP2 RPL39L PDCD11 SKP1 KATNAL1 GRHL1 ST8SIA1 LMO4 ARHGEF28 BHLHE41 NECAB1 ZNF445 TSPAN6 LCORL PCMTD1 CD84 OXTR RHOXF1 DMBX1 KMT2A ABHD17C EIF4E3 INMT PLEKHG7
PDE1A GNG12 XIAP ITGB1 ACSS1 SCRN1 EAF1 RBM43 MFAP3 FBXL4 PNPLA8 KNDC1 SLC12A2 RGS5 B4GALT6 EHD1 ZBTB8B PCSK7 TNFSF15 KCNN3 EEF2K ANKRD34C FGF1 PDGFC GNL3L
HSPA12A RNF222 STK24 PRKD3 POU4F2 CDS2 SYNGR2 MPRIP OXSR1 UBE2G1 PSMD9 CFAP97 CERS6 MBNL2 STAU2 HNRNPA3 DAPK1 AATF RAD51D ADAMTS5 LRRC58 PIK3R1 PARD6B DENND11 NPL
SNX13 MPC2 ZC3H12C RABL2B AVEN SPATS2 PTBP2 C1GALT1 TTC9 LCOR INO80D UNC5D PCSK5 DYDC2 CASP10 CREB3L2 PTGFR PEG3 DGKE USP47 AAK1 ETNK1 BAG5 SMAD5 GUCY1A1
BNIP3L GATAD2B SYNJ2BP UPRT CAMK2B RERG AQP4 NAV1 GINS1 BACH1 PDE6H SLC26A9 DTNB ZNF639 NSL1 PTCD3 ULK2 SAA2 RAPGEF5 NAT9 ZC3H6 SLC31A1 GPR26 UBE3B SLC9A5
FOXP2 SNX24 FOXC1 ALS2 GIMAP1 MDC1 WNT16 LARP4B PARVA UBE2QL1 AHCYL2 CCNT2 POLI MAML1 EGFR BRWD1 BICD2 SMG7 LZTFL1 YAF2 APAF1 DIDO1 TPM3 PSMA8 ACTR3
ADTRP BMPR2 WDFY3 PTBP3 HMGB1 ZNF70 MED12L PSMD10 NFIB ARMCX3 LHFPL6 SEC62 ITGA2 ZNF276 ZDHHC3 RAX XPNPEP3 SPRR1B PIGK USP51 DISC1 MSTO1 ZDHHC23 IRF6 KRT27
FIGNL1 INVS CHMP1B TMEM33 CLN8 SLC5A12 LSMEM1 CCDC50 GABRB2 KCNC4 MRTFB TBC1D23 NFIX GALNT2 SOX9 RBM27 ACSL6 NCMAP CA2 CSMD3 STRADB PRKAR1A GRM6 RAP1B PLEKHG1
ULBP1 GTPBP10 DHX8 ELAVL2 CMKLR1 FASTKD5 SOWAHB DCTN4 FANCC LRRC2 RBM8A HAUS2 ANK3 RRM2B OTUD1 CCDC198 MRPS25 ZC3H13 WASF2 TGM2 BTBD1 TMEM170B CEP85L CD200R1 ATOH8
GGA2 CYB5R3 EPB41L5 ID4 ENOPH1 MXD4 KLHL12 DKK3 TMEM201 SLC38A1 ANKH TRA2B UTP15 BBS9 ADPRH YIPF6 HNRNPLL ABI2 TMEM135 AZIN1 C1orf174 BEND4 NEDD1 GALNT16 DDX5
ASB5 ZNF578 NEXMIF SELENOI ATG5 CDHR5 H1-0 ABL2 POLDIP2 FBXO9 TMEM139 RAB11FIP4 DUSP16 AMPH EEF1E1 SSR1 ZNF90 ODF2L ANKRD45 FAM76A ANK1 NRAS CCR8 TMCC2 TCF12
NDE1 SMC1B RASAL2 UMPS GOSR1 KLF8 FXR2 PCLO BNC2 ANKRD33B FAM117B CACNB4 LPP WIPF1 ZNRF3 PLIN2 PTPN18 ZXDC OGT FBXO4 BDNF EDEM3 ZNF554 BUB3 PODXL
DPH3 SLC18A2 AQP2 DNM1L KHDC4 MAP4K5 ONECUT2 ORMDL3 DBF4 BATF3 ARHGEF37 GNS MCFD2 CCER1 HINT3 KSR1 STC1 CCSER1 CHST11 POM121 MTAP ZDHHC21 PM20D1 PRPS2 ZNF3
CSNK1A1L NAGA MYLIP GABRA4 SH3GLB1 GABRA6 AKAP6 ARL6IP6 ADGRA2 LANCL3 RAB11A SLC30A2 ZNF850 MGAT4A PKIA LONRF2 CENPS EDARADD H2AZ2 RASGEF1A LARP1B BCL2L1 KCNJ3 FXR1 HSPA9
CAMK2D SLC26A2 SNN ADAT2 AK4 SIPA1L2 ZBTB33 STMN1 MOSMO STPG4 SEPSECS ARLN SPRR1A TSPAN7 SPRED2 CFLAR ST3GAL1 BCLAF1 IPO9 DTX3L TMEM167A EED ENTPD1 GNA15 LRRC55
MR1 SLC25A30 PRH2 SUSD6 ZNF783 PDP1 UQCRB LDLRAD4 LSAMP CFL2 SRPRB HSPG2 DPPA3 FBLN5 MTX3 PHF21A DHX33 ZDHHC17 TNFRSF19 ENTPD7 TMCO1 CNTN1 PPT1 SRD5A2 CTDSPL2
TCF4 DCUN1D5 HOOK3 UBN2 DTD2 RYBP COXFA4 ATF6B STXBP4 SHROOM4 RBM3 RBSN AKAP19 FAM76B UST SIRT5 GID4 LPGAT1 KRTAP26-1 ATP2B1 SASH1 ELK4 ERBB3 KIAA0753 FRS2
STK38L GPAT4 HNRNPU VXN NUDT11 JAG1 FUT9 DIPK2B ZRANB2 RAB36 KDM7A NEGR1 CLIC5 ZBTB21 EIF1AX SLC11A2 CD302 NDFIP2 NME9 FUT4 WWC2 VKORC1L1 TRIM23 ESYT2 DPP8
SETD7 STMP1 CAMKK2 CORO2A SLC35E2A IRAK4 USP9Y RTN4IP1 BICRA RBM19 UNC5C SLC25A4 SCD NIBAN1 ZSCAN22 ZWILCH FBXW2 NAA50 ARHGAP36 EHF PLAGL2 ASPH ABRA KRTAP4-4 NRG1
CD46 ATXN3 BRIP1 CACNB2 ADAM8 TAF1 GGCX MAN2A2 PSMB2 GALNT15 LRRC59 ESRP1 EPHA3 VCF1 CDYL POF1B ESR1 TMEM217 CBX2 CNOT8 UBXN7 TRIM72 BMP6 ADGRG6 PDLIM2
DTL FNIP1 SAMD8 TANGO6 GNAO1 ARNT2 NWD1 RFFL HYCC2 CSRP3 FSTL4 ABHD2 EYA3 SERPINA1 PDK3 ABCC5 FARP1 HIP1 SLC39A8 CLVS1 MORF4L1 NT5DC3 FBXL3 SLC39A9 EPCIP
CLHC1 MAP9 MSL1 SLC35G1 CYSLTR2 TIPE2 GRIN2A PHKA2 TM4SF18 RNMT KIAA1143 PAQR3 MRPS6 PAPOLG HDAC2 STXBP1 BEAN1 OSBPL3 DGKI GSAP SEC14L1 PLS1 MAF IL6ST CLASP2
CELF1 ERVFRD-1 C10orf90 RORA UTY PDE11A ORC1 ZNF423 ANAPC5 ATXN7 KLF3 ADD2 LY75-CD302 FANCD2 PGK1 SLC30A6 NTRK2 PATJ ARL13B NDC1 VEZF1 FBXO22 PHKG2 PRRC1 PAICS
DNAJA4 SLC5A1 CEP63 LDB3 OCIAD1 COG6 PKNOX1 H6PD AGAP5 ARK2C DIO3 ATP5MC3 PER3 SSPN PHF20L1 BACE1 SMAD3 ANAPC7 PERP STX2 AGPAT3 GNPNAT1 ACTN2 FZD3 SPIN1
A1CF TET2 PPP6R3 BMX CLDN18 REST GLRX2 CD59 SKP2 SNTB1 KHNYN MRPL22 HPGDS NETO2 ZNHIT3 XKRY
